Gene list: CDX1
Species: Homo sapiens
Database: Enrichr library BioPlex 2017
Set type: proteins that physically interact with the named protein or belong to its complex
Resource: http://bioplex.hms.harvard.edu/

Genes (59):
KBTBD6, PUM2, ANKHD1, ASH1L, GTPBP4, RBM23, ZFR, ZNF107, MTERF3, BUD13, RPL36AL, CABIN1, UBN2, DHX8, TRUB2, STAU2, RSBN1L, ZNF121, MRPS9, UPF1, DHX29, ZCCHC17, SRSF1, STRBP, TUT7,
SRRM1, TRIM71, RBBP6, SREK1, CASC3, MYBBP1A, RBM19, HIRA, DHX30, BMS1, NGRN, RPL26L1, ZCCHC3, GLYR1, UTP3, ELAVL2, SDAD1, TUBA8, GNL2, KBTBD7, FAM120A, ZNF431, H3-7, CDK12, PTCD1,
TWNK, DDX10, ZNF724, CLK2, PARP2, ANKRD17, YTHDC1, SRSF5, LARP1B
